Relations of Homo sapiens S100A14 in MSigDB transcription factor motif sets, through Pathway Commons

S100A14 has its expression controlled by HNF4A; MAZ; PAX4; RREB1; SMAD3; STAT3; TCF3; ZEB1.